microRNA set: antimicrobial humoral immune response mediated by antimicrobial peptide (GO:0061844)
Species: Homo sapiens
Database: miEAA, GO Annotations indirect mature

microRNAs (672):
hsa-miR-766-3p, hsa-miR-6736-3p, hsa-miR-4516, hsa-miR-5692b, hsa-miR-208b-5p, hsa-miR-6814-5p, hsa-miR-6839-5p, hsa-miR-890, hsa-miR-4722-3p, hsa-miR-548ay-3p, hsa-miR-4511, hsa-miR-9-5p, hsa-miR-6796-3p, hsa-miR-4701-5p, hsa-miR-146b-5p, hsa-miR-335-5p, hsa-miR-4252, hsa-miR-6776-5p, hsa-miR-8063, hsa-miR-3161, hsa-miR-625-5p, hsa-miR-550b-2-5p, hsa-miR-1470, hsa-miR-616-5p, hsa-miR-4323,
hsa-miR-3680-3p, hsa-miR-4768-5p, hsa-miR-548ar-5p, hsa-miR-6738-3p, hsa-miR-4796-3p, hsa-miR-6865-5p, hsa-miR-106b-5p, hsa-miR-3160-3p, hsa-miR-5011-5p, hsa-miR-320b, hsa-miR-874-3p, hsa-miR-31-5p, hsa-miR-6728-5p, hsa-miR-5591-5p, hsa-miR-4694-3p, hsa-miR-6088, hsa-miR-4740-3p, hsa-miR-3922-3p, hsa-miR-6754-5p, hsa-miR-4742-5p, hsa-miR-6756-5p, hsa-miR-3922-5p, hsa-miR-192-5p, hsa-miR-3935, hsa-miR-548t-3p,
hsa-miR-1293, hsa-miR-520c-3p, hsa-miR-3943, hsa-miR-4500, hsa-miR-3187-5p, hsa-miR-211-3p, hsa-miR-342-3p, hsa-miR-203a-3p, hsa-miR-7-5p, hsa-miR-661, hsa-miR-1292-5p, hsa-miR-4708-5p, hsa-miR-5582-3p, hsa-miR-3176, hsa-miR-577, hsa-miR-10b-5p, hsa-miR-5681a, hsa-miR-4755-3p, hsa-miR-30b-5p, hsa-miR-936, hsa-miR-570-3p, hsa-miR-4668-5p, hsa-miR-4481, hsa-miR-548d-5p, hsa-miR-548at-3p,
hsa-miR-106a-5p, hsa-miR-6873-5p, hsa-miR-3622b-5p, hsa-miR-4458, hsa-miR-6787-3p, hsa-miR-548ak, hsa-miR-3692-5p, hsa-miR-6760-3p, hsa-miR-4426, hsa-let-7f-5p, hsa-miR-301a-3p, hsa-miR-6771-5p, hsa-miR-6766-5p, hsa-miR-877-3p, hsa-miR-24-3p, hsa-miR-548bb-3p, hsa-miR-145-5p, hsa-miR-508-5p, hsa-let-7e-5p, hsa-miR-5189-5p, hsa-miR-940, hsa-miR-1184, hsa-miR-6760-5p, hsa-miR-3184-3p, hsa-miR-223-5p,
hsa-miR-616-3p, hsa-miR-4748, hsa-miR-302b-3p, hsa-miR-302c-3p, hsa-miR-3652, hsa-miR-6747-5p, hsa-miR-3973, hsa-miR-5703, hsa-miR-193b-5p, hsa-miR-656-5p, hsa-miR-4647, hsa-miR-1225-5p, hsa-miR-4781-5p, hsa-miR-214-3p, hsa-miR-3929, hsa-miR-4312, hsa-miR-511-5p, hsa-miR-6737-5p, hsa-miR-4649-3p, hsa-let-7a-5p, hsa-let-7d-5p, hsa-miR-6847-5p, hsa-miR-384, hsa-miR-4304, hsa-miR-744-5p,
hsa-miR-548ay-5p, hsa-miR-548aq-3p, hsa-miR-6878-5p, hsa-miR-548ap-5p, hsa-miR-6802-5p, hsa-miR-4524a-3p, hsa-miR-4743-3p, hsa-miR-5699-5p, hsa-miR-6817-3p, hsa-miR-873-3p, hsa-miR-302a-5p, hsa-miR-665, hsa-miR-4649-5p, hsa-miR-1294, hsa-miR-769-5p, hsa-miR-218-2-3p, hsa-miR-608, hsa-miR-548m, hsa-miR-202-3p, hsa-miR-4480, hsa-miR-122-5p, hsa-miR-4270, hsa-miR-103a-2-5p, hsa-miR-30c-5p, hsa-miR-124-3p,
hsa-miR-548aj-3p, hsa-miR-656-3p, hsa-miR-299-5p, hsa-miR-485-5p, hsa-miR-19b-2-5p, hsa-miR-6782-3p, hsa-miR-501-5p, hsa-miR-21-5p, hsa-miR-4486, hsa-miR-3120-5p, hsa-miR-4768-3p, hsa-miR-7703, hsa-miR-6890-3p, hsa-miR-17-5p, hsa-miR-4731-5p, hsa-miR-6740-3p, hsa-miR-4722-5p, hsa-miR-132-5p, hsa-miR-6859-5p, hsa-miR-548o-5p, hsa-miR-4483, hsa-miR-208a-5p, hsa-miR-505-5p, hsa-miR-5197-3p, hsa-miR-30e-5p,
hsa-miR-548at-5p, hsa-miR-6811-5p, hsa-miR-548a-3p, hsa-miR-340-5p, hsa-miR-4478, hsa-miR-4501, hsa-miR-548j-3p, hsa-miR-4662b, hsa-miR-6849-3p, hsa-miR-5010-3p, hsa-miR-4756-5p, hsa-miR-5693, hsa-miR-6720-5p, hsa-miR-20a-3p, hsa-miR-644a, hsa-miR-7161-5p, hsa-miR-5087, hsa-miR-597-5p, hsa-miR-6748-5p, hsa-miR-100-3p, hsa-miR-887-5p, hsa-miR-3124-3p, hsa-miR-223-3p, hsa-miR-4477a, hsa-miR-92b-3p,
hsa-miR-423-5p, hsa-miR-500b-3p, hsa-miR-526b-3p, hsa-miR-6879-3p, hsa-miR-548c-5p, hsa-miR-548as-3p, hsa-miR-17-3p, hsa-miR-4530, hsa-miR-6812-5p, hsa-miR-1227-3p, hsa-miR-544a, hsa-let-7g-5p, hsa-miR-372-3p, hsa-miR-1231, hsa-miR-6815-5p, hsa-miR-96-5p, hsa-miR-4518, hsa-miR-6732-3p, hsa-miR-548ar-3p, hsa-miR-30d-5p, hsa-miR-519d-3p, hsa-miR-5007-5p, hsa-miR-942-5p, hsa-miR-7110-3p, hsa-miR-766-5p,
hsa-miR-939-3p, hsa-miR-3135b, hsa-miR-1286, hsa-miR-5195-3p, hsa-miR-150-5p, hsa-miR-454-3p, hsa-miR-6839-3p, hsa-miR-372-5p, hsa-miR-548ap-3p, hsa-miR-361-5p, hsa-miR-7856-5p, hsa-miR-497-5p, hsa-miR-548az-5p, hsa-miR-138-5p, hsa-miR-4772-3p, hsa-miR-3685, hsa-miR-1285-3p, hsa-miR-1321, hsa-miR-648, hsa-miR-1238-5p, hsa-miR-548aq-5p, hsa-miR-28-5p, hsa-miR-6889-5p, hsa-miR-627-3p, hsa-miR-1266-3p,
hsa-miR-4524b-3p, hsa-miR-34b-5p, hsa-miR-6507-5p, hsa-miR-4758-5p, hsa-miR-205-3p, hsa-miR-3672, hsa-miR-6789-3p, hsa-miR-4695-3p, hsa-miR-450b-3p, hsa-miR-6837-3p, hsa-miR-6071, hsa-miR-548n, hsa-miR-22-5p, hsa-miR-6827-5p, hsa-miR-3157-3p, hsa-miR-6864-3p, hsa-miR-548y, hsa-miR-5000-3p, hsa-miR-532-5p, hsa-miR-758-5p, hsa-miR-662, hsa-miR-195-5p, hsa-miR-652-3p, hsa-miR-548ab, hsa-miR-2115-3p,
hsa-miR-1276, hsa-miR-130b-3p, hsa-miR-6835-3p, hsa-miR-373-5p, hsa-miR-708-5p, hsa-miR-6868-3p, hsa-miR-6888-3p, hsa-miR-6873-3p, hsa-miR-1976, hsa-miR-136-5p, hsa-miR-499b-3p, hsa-miR-129-5p, hsa-miR-6769a-3p, hsa-miR-7160-5p, hsa-miR-632, hsa-miR-204-5p, hsa-miR-548i, hsa-miR-6754-3p, hsa-miR-9-3p, hsa-miR-520e-3p, hsa-miR-3927-5p, hsa-miR-6893-5p, hsa-miR-507, hsa-miR-520h, hsa-miR-4761-5p,
hsa-miR-657, hsa-miR-767-3p, hsa-miR-5587-5p, hsa-miR-612, hsa-miR-4507, hsa-miR-1915-3p, hsa-miR-765, hsa-miR-6511b-5p, hsa-miR-3119, hsa-miR-378g, hsa-miR-8057, hsa-miR-423-3p, hsa-miR-548j-5p, hsa-miR-4728-3p, hsa-miR-6845-3p, hsa-miR-200c-5p, hsa-miR-3664-5p, hsa-miR-5589-5p, hsa-miR-636, hsa-miR-520g-3p, hsa-miR-33a-5p, hsa-miR-215-5p, hsa-miR-33b-5p, hsa-miR-6742-3p, hsa-miR-512-3p,
hsa-miR-920, hsa-miR-2276-3p, hsa-miR-660-3p, hsa-miR-4277, hsa-miR-4798-5p, hsa-miR-4437, hsa-miR-4514, hsa-miR-4267, hsa-miR-1205, hsa-miR-5695, hsa-miR-7-1-3p, hsa-miR-4793-3p, hsa-miR-4674, hsa-miR-190a-3p, hsa-miR-548g-3p, hsa-miR-5586-5p, hsa-miR-4667-3p, hsa-miR-607, hsa-miR-186-3p, hsa-miR-8062, hsa-miR-2277-3p, hsa-miR-218-5p, hsa-miR-1237-3p, hsa-miR-6721-5p, hsa-miR-6747-3p,
hsa-miR-4797-5p, hsa-miR-6746-5p, hsa-miR-3688-3p, hsa-miR-3978, hsa-miR-374a-5p, hsa-miR-338-3p, hsa-miR-6729-5p, hsa-miR-518a-5p, hsa-miR-4436a, hsa-miR-4316, hsa-miR-3159, hsa-miR-520a-3p, hsa-miR-587, hsa-miR-628-3p, hsa-let-7c-5p, hsa-miR-495-3p, hsa-miR-3133, hsa-miR-302d-3p, hsa-miR-6792-5p, hsa-miR-4288, hsa-miR-6895-3p, hsa-miR-3139, hsa-miR-23a-3p, hsa-miR-550a-3p, hsa-miR-19b-1-5p,
hsa-miR-302a-3p, hsa-miR-346, hsa-miR-1910-3p, hsa-miR-371b-5p, hsa-miR-5688, hsa-let-7i-5p, hsa-miR-548c-3p, hsa-miR-548w, hsa-miR-3166, hsa-miR-296-3p, hsa-miR-20a-5p, hsa-miR-8082, hsa-miR-4659a-3p, hsa-miR-1827, hsa-miR-6840-3p, hsa-miR-4441, hsa-miR-562, hsa-miR-504-3p, hsa-miR-3691-3p, hsa-miR-3158-5p, hsa-miR-324-3p, hsa-miR-6809-3p, hsa-miR-6769a-5p, hsa-miR-514b-3p, hsa-miR-548aa,
hsa-miR-558, hsa-miR-3198, hsa-miR-548h-3p, hsa-miR-143-5p, hsa-miR-4745-5p, hsa-miR-3140-3p, hsa-miR-548u, hsa-miR-93-5p, hsa-miR-6513-5p, hsa-miR-6852-5p, hsa-miR-5197-5p, hsa-miR-4677-3p, hsa-miR-3122, hsa-miR-6777-5p, hsa-miR-34a-5p, hsa-miR-29c-3p, hsa-miR-26b-5p, hsa-miR-522-3p, hsa-miR-450a-1-3p, hsa-miR-2682-5p, hsa-miR-629-5p, hsa-miR-4435, hsa-miR-455-3p, hsa-miR-6825-5p, hsa-miR-498-5p,
hsa-miR-4505, hsa-miR-5692c, hsa-miR-584-5p, hsa-miR-6715b-3p, hsa-miR-16-5p, hsa-miR-6764-5p, hsa-miR-532-3p, hsa-miR-23b-3p, hsa-miR-155-3p, hsa-miR-6778-3p, hsa-miR-557, hsa-miR-4487, hsa-miR-3191-5p, hsa-miR-1253, hsa-miR-548ae-5p, hsa-miR-3665, hsa-miR-1260b, hsa-miR-548o-3p, hsa-miR-4309, hsa-miR-6808-5p, hsa-miR-3916, hsa-miR-7155-5p, hsa-miR-146a-5p, hsa-miR-103a-3p, hsa-miR-574-5p,
hsa-miR-342-5p, hsa-miR-378j, hsa-miR-34b-3p, hsa-miR-1206, hsa-miR-4678, hsa-miR-4756-3p, hsa-miR-4658, hsa-miR-1229-3p, hsa-miR-504-5p, hsa-miR-18b-3p, hsa-miR-409-3p, hsa-miR-20b-5p, hsa-miR-1180-3p, hsa-miR-592, hsa-miR-6769b-5p, hsa-miR-146a-3p, hsa-miR-6783-3p, hsa-miR-548f-3p, hsa-miR-6833-3p, hsa-miR-4257, hsa-miR-4712-3p, hsa-miR-520b-3p, hsa-miR-548am-3p, hsa-miR-7106-5p, hsa-miR-196a-5p,
hsa-miR-652-5p, hsa-miR-3609, hsa-miR-6822-3p, hsa-miR-1226-3p, hsa-miR-331-3p, hsa-miR-6511a-5p, hsa-miR-122b-5p, hsa-miR-3913-5p, hsa-miR-527, hsa-miR-4651, hsa-miR-548z, hsa-miR-548h-5p, hsa-miR-615-3p, hsa-miR-5004-5p, hsa-miR-4706, hsa-miR-6715b-5p, hsa-miR-4778-3p, hsa-miR-548az-3p, hsa-miR-320a-3p, hsa-miR-548bb-5p, hsa-miR-6812-3p, hsa-miR-3187-3p, hsa-miR-374b-5p, hsa-miR-1266-5p, hsa-miR-1260a,
hsa-miR-25-3p, hsa-miR-3713, hsa-miR-4279, hsa-miR-3125, hsa-miR-18a-3p, hsa-miR-3160-5p, hsa-miR-4775, hsa-miR-6885-3p, hsa-miR-6878-3p, hsa-miR-4778-5p, hsa-miR-548as-5p, hsa-miR-4757-5p, hsa-miR-1204, hsa-miR-548b-5p, hsa-miR-548d-3p, hsa-miR-15a-5p, hsa-miR-186-5p, hsa-miR-196a-3p, hsa-miR-769-3p, hsa-miR-6727-3p, hsa-miR-29b-2-5p, hsa-miR-3614-5p, hsa-miR-548b-3p, hsa-miR-1261, hsa-miR-520d-3p,
hsa-miR-6828-3p, hsa-miR-15b-5p, hsa-miR-3529-3p, hsa-miR-548ah-5p, hsa-miR-7-2-3p, hsa-miR-106b-3p, hsa-miR-6745, hsa-miR-1281, hsa-miR-5698, hsa-miR-98-5p, hsa-miR-4430, hsa-miR-4522, hsa-miR-6867-5p, hsa-miR-3655, hsa-miR-302e, hsa-miR-3919, hsa-miR-3163, hsa-miR-6728-3p, hsa-miR-5584-3p, hsa-miR-410-3p, hsa-miR-125a-3p, hsa-miR-5696, hsa-miR-1228-3p, hsa-miR-325, hsa-miR-140-3p,
hsa-miR-4295, hsa-miR-3202, hsa-miR-373-3p, hsa-miR-1245b-5p, hsa-miR-363-5p, hsa-miR-578, hsa-miR-1248, hsa-miR-6726-5p, hsa-miR-5787, hsa-miR-424-5p, hsa-miR-6819-5p, hsa-miR-6744-3p, hsa-miR-6806-5p, hsa-miR-8081, hsa-miR-143-3p, hsa-miR-548t-5p, hsa-miR-4739, hsa-miR-3940-5p, hsa-miR-10a-5p, hsa-miR-548ae-3p, hsa-miR-484, hsa-miR-4659b-3p, hsa-miR-153-5p, hsa-miR-511-3p, hsa-miR-4766-5p,
hsa-miR-6818-3p, hsa-miR-6512-3p, hsa-miR-4729, hsa-miR-1208, hsa-miR-369-3p, hsa-miR-6499-3p, hsa-miR-548e-3p, hsa-miR-1284, hsa-miR-106a-3p, hsa-miR-27b-5p, hsa-miR-6790-5p, hsa-miR-7151-3p, hsa-miR-412-3p, hsa-miR-588, hsa-miR-4300, hsa-miR-1323, hsa-miR-3190-5p, hsa-miR-30a-5p, hsa-miR-25-5p, hsa-miR-4477b, hsa-miR-3142, hsa-miR-760, hsa-miR-149-5p, hsa-miR-331-5p, hsa-miR-1343-3p,
hsa-miR-548x-3p, hsa-miR-2113, hsa-miR-4692, hsa-miR-148b-3p, hsa-miR-4664-5p, hsa-miR-6516-5p, hsa-miR-155-5p, hsa-miR-1264, hsa-miR-4294, hsa-miR-1289, hsa-miR-548ah-3p, hsa-miR-4726-3p, hsa-miR-559, hsa-miR-301b-3p, hsa-miR-1-3p, hsa-miR-6090, hsa-miR-4679, hsa-miR-450b-5p, hsa-miR-8055, hsa-miR-6500-3p, hsa-miR-92a-3p, hsa-miR-130a-3p, hsa-miR-5697, hsa-miR-1277-5p, hsa-miR-4269,
hsa-miR-3115, hsa-miR-6749-3p, hsa-miR-212-5p, hsa-miR-4464, hsa-miR-371a-5p, hsa-miR-4457, hsa-miR-5193, hsa-miR-6884-5p, hsa-miR-3192-5p, hsa-miR-499a-3p, hsa-miR-3666, hsa-miR-449c-5p, hsa-miR-494-3p, hsa-miR-4529-5p, hsa-miR-1306-5p, hsa-miR-874-5p, hsa-miR-4434, hsa-miR-6860, hsa-miR-590-3p, hsa-miR-599, hsa-miR-93-3p, hsa-miR-454-5p, hsa-miR-1224-3p, hsa-miR-548am-5p, hsa-miR-548a-5p,
hsa-miR-224-3p, hsa-miR-3065-5p, hsa-miR-5089-5p, hsa-miR-6514-5p, hsa-miR-6504-3p, hsa-miR-514a-3p, hsa-miR-767-5p, hsa-miR-6793-3p, hsa-miR-548ad-5p, hsa-miR-6838-5p, hsa-miR-1304-3p, hsa-miR-4284, hsa-miR-1229-5p, hsa-miR-605-3p, hsa-miR-4770, hsa-let-7b-5p, hsa-miR-5580-3p, hsa-miR-142-3p, hsa-miR-548ac, hsa-miR-4534, hsa-miR-4749-5p, hsa-miR-548au-5p
